# CUP1-2 (metallothionein CUP1-2)

Organism: Saccharomyces cerevisiae
Source: TFLink, small-scale evidence

Targets (1):
- SUC2 (beta-fructofuranosidase SUC2): enzymatic study [Yeastract]; PMID 24170807, 25810078
